Organism: Homo sapiens
Source: Probes & Drugs

Targets (7):
- AURKB (aurora kinase B): inhibitor; biochemical pActivity 7.36
- JAK1 (Janus kinase 1): inhibitor; biochemical pActivity 6.74
- JAK3 (Janus kinase 3): inhibitor; biochemical pActivity 6.05
- LRRK2 (leucine rich repeat kinase 2): inhibitor; biochemical pActivity 7.02
- MAP3K14 (mitogen-activated protein kinase kinase kinase 14): inhibitor; biochemical pActivity 8.01
- NTRK3 (neurotrophic receptor tyrosine kinase 3): inhibitor; biochemical pActivity 7.3
- TNK2 (tyrosine kinase non receptor 2): inhibitor; biochemical pActivity 6.72

Compound: NIK inhibitor 12f
